Gene list: Anthranilate synthase complex
Species: Homo sapiens
Database: Enrichr library Jensen COMPARTMENTS
Set type: proteins located in a subcellular compartment
Resource: http://compartments.jensenlab.org/

Genes (11):
AMT, ATP12A, GZMM, MGAM, MT-CO2, PC, PPAT, RAPGEF5, SNRPD1, TERF1, TSPO
